# Congenital megalourethra

Organism: Homo sapiens
Source: Human Phenotype Ontology gene annotations

Dilation and elongation of the penile urethra associated with absence or hypoplasia of the corpora spongiosa and cavernosa.

Genes with this phenotype in their diseases (1):
- TOP2B (DNA topoisomerase II beta): B-cell immunodeficiency, distal limb anomalies, and urogenital malformations (OMIM:609296, 1/1)

Identifier: HP:0030723
Parent terms: is a Abnormality of the urethra
